Organism: Homo sapiens
Source: miEAA, NPInter mature

microRNAs (14):
- hsa-miR-133b
- hsa-miR-185-3p
- hsa-miR-199a-5p
- hsa-miR-199b-5p
- hsa-miR-320b
- hsa-miR-320c
- hsa-miR-320d
- hsa-miR-370-3p
- hsa-miR-382-5p
- hsa-miR-423-5p
- hsa-miR-4306
- hsa-miR-4429
- hsa-miR-4644
- hsa-miR-6893-3p

microRNA set: NONHSAG042524
